Gene list: Glucuronidation Mus musculus WP1241
Species: Mus musculus
Database: Enrichr library WikiPathways 2016
Set type: genes taking part in a curated pathway
Resource: http://www.wikipathways.org/index.php/Download_Pathways

Genes (15):
- Pgm2 (phosphoglucomutase 2)
- Pgm1 (phosphoglucomutase 1)
- UGT1A4
- Ugp2 (UDP-glucose pyrophosphorylase 2)
- Ugt2a2 (UDP glucuronosyltransferase 2 family, polypeptide A2)
- Pgm3 (phosphoglucomutase 3)
- Ugt2b5 (UDP glucuronosyltransferase 2 family, polypeptide B5)
- Ugt1a1 (UDP glucuronosyltransferase 1 family, polypeptide A1)
- Ugdh (UDP-glucose dehydrogenase)
- Ugt2a3 (UDP glucuronosyltransferase 2 family, polypeptide A3)
- UGT1A3
- Pgm5 (phosphoglucomutase 5)
- Ugt2a1 (UDP glucuronosyltransferase 2 family, polypeptide A1)
- UGT2B10
- Hk1 (hexokinase 1)
